# Initiation factor

Organism: Homo sapiens
Source: Human Protein Atlas

Genes (48):
EIF2S3, EIF3I, EIF3A, MTIF2, DHX29, EIF3K, EIF3J, EIF1, EIF4G2, EIF3G, EIF2B5, EIF3B, EIF4G3, EIF4H, EIF1B, EIF4B, EIF2B4, EIF2S2, EIF3F, EIF4E, EIF3M, EIF3L, EIF4E1B, EIF5, EIF1AX,
EIF2B3, EIF2B2, EIF2A, EIF5B, EIF3E, EIF6, EIF3C, EIF2B1, EIF4E3, EIF1AY, EIF4A2, DENR, MTIF3, EIF3H, EIF2D, EIF2S3B, EIF3D, MCTS1, EIF4G1, EIF2S1, EIF4E2, EIF4A1, EIF3CL
